Organism: Mus musculus
Source: Mouse Genome Informatics, Mammalian Phenotype annotations of single-gene genotypes

Genes whose perturbation gives this phenotype (1):
- Phox2b (paired-like homeobox 2b): Phox2b<tm1.1Heno>/Phox2b<+> PMID:22922260; Phox2b<tm2.1Heno>/Phox2b<+> PMID:22922260

Phenotype: decreased enteric neural crest cell proliferation
reduced ability of the enteric neural crest cells to undergo rapid expansion by cell division
Identifier: MP:0013005
Synonyms: decreased ENCC proliferation; decreased ENCDC proliferation; decreased enteric neural crest-derived cell proliferation; reduced ENCC proliferation; reduced ENCDC proliferation; reduced enteric neural crest cell proliferation
Parent terms: is a decreased neural crest cell proliferation; is a abnormal enteric neural crest cell proliferation
